# mRNA catabolic process (GO:0006402)

Organism: Caenorhabditis elegans
Source: WormEnrichr library GO Biological Process 2018
Set type: genes annotated to a Gene Ontology biological process

Genes (15):
smgl-1, disl-2, puf-6, pnpt-1, ain-2, dcs-1, puf-9, let-711, ain-1, parn-1, F10E7.5, dis-3, lin-41, smg-2, smgl-2
